Organism: Homo sapiens
Source: DGIdb

Targets (7):
- KDM4A (lysine demethylase 4A): DTC
- POLK (DNA polymerase kappa): DTC
- POLB (DNA polymerase beta): DTC
- MAPT (microtubule associated protein tau): DTC
- POLI (DNA polymerase iota): DTC
- KDM4E (lysine demethylase 4E): DTC
- ADRB2 (adrenoceptor beta 2): DTC

Compound: S(+)-ISOPROTERENOL-BITARTRATE
